# Spermary

Organism: Homo sapiens
Source: Enrichr library Jensen TISSUES
Set type: genes or proteins expressed in a tissue or cell type
Resource: http://tissues.jensenlab.org/

Genes (11):
CDK2AP2 DMRT2 FEM1B FEM1C HEXB MSL2 MSL3 OGA PRDX4 THBS3 TRA2B
